# Radio-ulnar synostosis type 2

Organism: Homo sapiens
Source: Enrichr library Rare Diseases AutoRIF ARCHS4 Predictions
Set type: genes associated with a disease
Resource: https://amp.pharm.mssm.edu/geneshot/

Genes (200):
ABL1 ACTN1 ACTN4 ADAM9 ADGRA2 AKT1 AKT1S1 ANKRD52 AP3D1 ARHGAP35 ARHGEF17 ATN1 ATP2A2 BCAR1 BCL9L BLTP2 BSG CALR CAPN2 CAPNS1 CARM1 CAVIN1 CCN1 CCND1 CD151
CD276 CD81 CDC42BPB CDC42EP1 CENPB CEP170B CHPF CHPF2 CIC CKAP4 CLIC4 CLPTM1 CNOT12 COL16A1 COL18A1 COL5A1 COL6A1 COL6A2 CRTAP CTNNA1 CUEDC1 DAG1 DAPK3 DVL1 ECE1
EFEMP2 EHD2 EIF4G1 EMP1 EPHA2 ERF ERGIC1 ESYT2 EVC EXT1 FAM120A FAM168B FKBP10 FLII FLNA FLNB FOSL2 FSTL1 GALNT2 GANAB GAS6 GNG12 GPC1 GPR107 GTF3C1
HDLBP HEG1 HNRNPUL1 IGFBP4 INF2 INPPL1 INTS1 ITGA3 ITGB1 ITGB5 ITPR3 KDM5C KIF1C KIRREL1 LAMB1 LAMB2 LAMC1 LAMP1 LASP1 LATS2 LMNA LMNB2 LRP1 LRP5 LRRC59
LTBP2 LTBP3 LZTS2 MAP3K6 MAP4 MAPKAPK2 MARVELD1 MFGE8 MGAT4B MLEC MMP14 MPRIP MRC2 MXRA8 MYH9 MYO1C MYOF NACC1 NCOR2 NDST1 NFE2L1 NFIC NFIX NIBAN2 NOTCH2
NT5E NUCB1 OGDH OSMR PARVA PCNX3 PHRF1 PIEZO1 PKM PLOD1 PLXNA1 PLXNB2 POFUT2 PRKACA PRKCSH PRPF8 PRRC2A PTBP1 PTK7 PTPN23 PXDC1 PXDN PXN PYGB RAB11FIP5
RAD23B RARG RHBDF1 RRBP1 SCAF1 SCARF2 SDF4 SEC61A1 SELENON SEPTIN9 SERPINH1 SH3BP4 SH3PXD2A SH3PXD2B SHC1 SKI SLC12A4 SLC39A7 SLC4A2 SMAD3 SNX33 SORBS3 SRF SUPT6H SURF4
SYDE1 SZRD1 TAOK2 TBC1D9B TEAD1 TFE3 TIMP2 TLN1 TMEM184B TMEM63B TNFRSF12A TPM4 TRAM2 TRIM8 TRIO TTYH3 UBE3C UPF1 VASN VCL VIM WDR1 YAP1 ZC3H7B ZDHHC5
